# NXT629

Organism: Homo sapiens
Source: Probes & Drugs

Targets (5):
- PPARG (peroxisome proliferator activated receptor gamma): biochemical pActivity 4.82
- NR3C1 (nuclear receptor subfamily 3 group C member 1): biochemical pActivity 4.49
- PPARA (peroxisome proliferator activated receptor alpha): biochemical pActivity 5.85; cellular pActivity 7.11
- PPARD (peroxisome proliferator activated receptor delta): biochemical pActivity 5.22
- ESR2 (estrogen receptor 2): biochemical pActivity 4.82
